Organism: Homo sapiens
Source: Harmonizome dataset GeneRIF Biological Term Annotations
Set type: biological term
Association: gene-biological term associations from literature-supported statements describing functions of genes
Measurement: association by literature curation

Genes (9):
- IL6ST (interleukin 6 cytokine family signal transducer)
- CTNNB1 (catenin beta 1)
- C5AR1 (complement C5a receptor 1)
- C5 (complement C5)
- ARRB1 (arrestin beta 1)
- C3 (complement C3)
- PLAU (plasminogen activator, urokinase)
- ARRB2 (arrestin beta 2)
- C3AR1 (complement C3a receptor 1)

Gene set: anaphylatoxin
